asymmetric septal hypertrophy
Homo sapiens, Harmonizome dataset HPO Gene-Disease Associations

Hypertrophic cardiomyopathy with an asymmetrical pattern of hypertrophy, with a predilection for the interventricular septum and myocyte disarray. (Human Phenotype Ontology, HP_0001670)

Link: http://compbio.charite.de/hpoweb/showterm?id=HP:0001670
Set type: phenotype
Association: gene-phenotype associations by mapping disease genes to disease phenotypes
Measurement: association by data aggregation

Genes (10):
- CALR3 (calreticulin 3)
- CAV3 (caveolin 3)
- GNS (glucosamine (N-acetyl)-6-sulfatase)
- HGSNAT (heparan-alpha-glucosaminide N-acetyltransferase)
- MYH7 (myosin heavy chain 7)
- MYLK2 (myosin light chain kinase 2)
- MYOZ2 (myozenin 2)
- NAGLU (N-acetyl-alpha-glucosaminidase)
- PRKAG2 (protein kinase AMP-activated non-catalytic subunit gamma 2)
- SGSH (N-sulfoglucosamine sulfohydrolase)
